# folic acid binding

Organism: Sus scrofa
Source: Gene Ontology annotations
Aspect: molecular function
Evidence codes: IBA biological aspect of ancestor; IEA electronic annotation

Binding to folic acid, pteroylglutamic acid. Folic acid is widely distributed as a member of the vitamin B complex and is essential for the synthesis of purine and pyrimidines.

Genes annotated directly (4):
- FTCD (formimidoyltransferase cyclodeaminase): enables, IEA
- FTCDNL1 (formiminotransferase cyclodeaminase N-terminal like): enables, IEA
- MTHFS (methenyltetrahydrofolate synthetase): enables, IEA
- SLC19A1 (solute carrier family 19 member 1): enables, IBA

Identifier: GO:0005542
Synonyms: folate binding; vitamin B9 binding; vitamin M binding
Parent terms: is a vitamin binding; is a carboxylic acid binding; is a modified amino acid binding; is a heterocyclic compound binding
